Organism: Homo sapiens
Source: Harmonizome dataset Reactome Pathways 2024
Set type: pathway
Association: protein-pathway associations from curated pathways
Measurement: association by literature curation

Genes (33):
AAMP, GNA11, GNA13, GNA14, GNA15, GNAI1, GNAI2, GNAI3, GNAQ, GNAT3, GNB1, GNB2, GNB3, GNB4, GNB5, GNG10, GNG11, GNG12, GNG13, GNG2, GNG3, GNG4, GNG5, GNG7, GNG8,
GNGT1, GNGT2, MAPK14, P2RY1, P2RY12, PLA2G4A, SRC, TBXA2R

Set: Signal amplification
Link: https://reactome.org/PathwayBrowser/#/R-HSA-392518
